microRNA set: MARK4
Species: Homo sapiens
Database: miEAA, NPInter precursor

microRNAs (1):
- hsa-mir-30c-1
